Organism: Homo sapiens
Source: Enrichr library lncHUB lncRNA Co-Expression
Set type: genes whose expression correlates most with the named gene across public RNA-seq samples
Resource: https://amp.pharm.mssm.edu/lnchub/

Genes (100):
- ABCE1 (ATP binding cassette subfamily E member 1)
- ABRAXAS2 (abraxas 2, BRISC complex subunit)
- ACBD3 (acyl-CoA binding domain containing 3)
- ACTR2 (actin related protein 2)
- ALG11 (ALG11 alpha-1,2-mannosyltransferase)
- AP4E1 (adaptor related protein complex 4 subunit epsilon 1)
- ASCC3 (activating signal cointegrator 1 complex subunit 3)
- B3GALNT2 (beta-1,3-N-acetylgalactosaminyltransferase 2)
- B3GALT9 (beta-1,3-galactosyltransferase 9)
- BZW1 (basic leucine zipper and W2 domains 1)
- C2orf69 (chromosome 2 open reading frame 69)
- CAPRIN1 (cell cycle associated protein 1)
- CDC73 (cell division cycle 73)
- CHUK (component of inhibitor of nuclear factor kappa B kinase complex)
- CPSF2 (cleavage and polyadenylation specific factor 2)
- CSNK1A1L (casein kinase 1 alpha 1 like)
- CSNK2A3 (casein kinase 2 alpha 3)
- DDI2 (DDI proteasomal shuttling factor 2)
- DDX18 (DEAD-box helicase 18)
- DDX21 (DExD-box helicase 21)
- DHX15 (DEAH-box helicase 15)
- EAF1 (ELL associated factor 1)
- EIF2S1 (eukaryotic translation initiation factor 2 subunit alpha)
- EIF2S3B (eukaryotic translation initiation factor 2 subunit gamma B)
- EIF3A (eukaryotic translation initiation factor 3 subunit A)
- EIF4G2 (eukaryotic translation initiation factor 4 gamma 2)
- ENTPD7 (ectonucleoside triphosphate diphosphohydrolase 7)
- ETF1 (eukaryotic translation termination factor 1)
- FASTKD2 (FASTK mitochondrial RNA regulator 2)
- GFM1 (G elongation factor mitochondrial 1)
- GMCL2 (germ cell-less 2, spermatogenesis associated)
- GPD2 (glycerol-3-phosphate dehydrogenase 2)
- GSTCD (glutathione S-transferase C-terminal domain containing)
- GTF2H3 (general transcription factor IIH subunit 3)
- GTF3C3 (general transcription factor IIIC subunit 3)
- HARBI1 (harbinger transposase derived 1)
- HAT1 (histone acetyltransferase 1)
- HMGXB4 (HMG-box containing 4)
- HSPA8 (heat shock protein family A (Hsp70) member 8)
- IARS1 (isoleucyl-tRNA synthetase 1)
- LTN1 (listerin E3 ubiquitin protein ligase 1)
- MAPK6 (mitogen-activated protein kinase 6)
- MFAP3 (microfibril associated protein 3)
- MISFA (mitochondrial sheath formation associated)
- MMADHC (metabolism of cobalamin associated D)
- MTDH (metadherin)
- NAA15 (N-alpha-acetyltransferase 15, NatA auxiliary subunit)
- NCBP1 (nuclear cap binding protein subunit 1)
- NUP153 (nucleoporin 153)
- NUP205 (nucleoporin 205)
- NUP98 (nucleoporin 98 and 96 precursor)
- PGAM4 (phosphoglycerate mutase family member 4)
- PPP1R2B (PPP1R2 family member B)
- PRPF40A (pre-mRNA processing factor 40A)
- PSMD5 (proteasome 26S subunit, non-ATPase 5)
- RAB10 (RAB10, member RAS oncogene family)
- RBM12 (RNA binding motif protein 12)
- RBM27 (RNA binding motif protein 27)
- RPEL1 (ribulose-5-phosphate-3-epimerase like 1)
- SCYL2 (SCY1 like pseudokinase 2)
- SDE2 (spliceosome associated SDE2)
- SEC23IP (SEC23 interacting protein)
- SEC24A (SEC24 homolog A, COPII component)
- SEC24B (SEC24 homolog B, COPII component)
- SELENOI (selenoprotein I)
- SGO2 (shugoshin 2)
- SLC30A6 (solute carrier family 30 member 6)
- SLC71A1 (solute carrier family 71 member 1)
- SP3 (Sp3 transcription factor)
- SPDYA (speedy/RINGO cell cycle regulator family member A)
- SPOPL (speckle type BTB/POZ protein like)
- SPRTN (SprT-like N-terminal domain)
- SPTLC1 (serine palmitoyltransferase long chain base subunit 1)
- SPTY2D1 (SPT2 chromatin protein domain containing 1)
- STRN (striatin)
- STX17 (syntaxin 17)
- TAF1A (TATA-box binding protein associated factor, RNA polymerase I subunit A)
- TAF2 (TATA-box binding protein associated factor 2)
- TMED7-TICAM2 (TMED7-TICAM2 readthrough)
- TRIP12 (thyroid hormone receptor interactor 12)
- TSGA13 (testis specific 13)
- TSNAX-DISC1 (TSNAX-DISC1 readthrough (NMD candidate))
- UBE3C (ubiquitin protein ligase E3C)
- UBQLN1 (ubiquilin 1)
- UEVLD (UEV and lactate/malate dehyrogenase domains)
- UGGT1 (UDP-glucose glycoprotein glucosyltransferase 1)
- USP38 (ubiquitin specific peptidase 38)
- VPS4B (vacuolar protein sorting 4 homolog B)
- WAPL (WAPL cohesin release factor)
- WDR43 (WD repeat domain 43)
- WDR44 (WD repeat domain 44)
- XRN2 (5'-3' exoribonuclease 2)
- YME1L1 (YME1 like 1 ATPase)
- ZBTB11 (zinc finger and BTB domain containing 11)
- ZBTB6 (zinc finger and BTB domain containing 6)
- ZC3H15 (zinc finger CCCH-type containing 15)
- ZFP91 (ZFP91 zinc finger protein, atypical E3 ubiquitin ligase)
- ZFP91-CNTF (ZFP91-CNTF readthrough (NMD candidate))
- ZNF143 (zinc finger protein 143)
- ZNF845 (zinc finger protein 845)

Gene set: BZW1-AS1
